Gene list: Abnormality Of Nervous System Morphology
Species: Homo sapiens
Database: Harmonizome dataset DisGeNET Gene-Disease Associations
Description: A structural anomaly of the nervous system. (Human Phenotype Ontology, HP_0012639)
Link: https://www.disgenet.org/browser/0/1/0/C4022810
Set type: disease
Association: gene-disease associations curated from genetic association studies
Measurement: genetic association by data aggregation from genome-wide association and other genetic association studies

Genes (13):
- ACOX1 (acyl-CoA oxidase 1)
- APC2 (APC regulator of Wnt signaling pathway 2)
- CPT2 (carnitine palmitoyltransferase 2)
- DYNC1I2 (dynein cytoplasmic 1 intermediate chain 2)
- FDFT1 (farnesyl-diphosphate farnesyltransferase 1)
- GNPTAB (N-acetylglucosamine-1-phosphate transferase subunits alpha and beta)
- GOT2 (glutamic-oxaloacetic transaminase 2)
- MAPK8IP3 (mitogen-activated protein kinase 8 interacting protein 3)
- PPP2CA (protein phosphatase 2 catalytic subunit alpha)
- RALA (RAS like proto-oncogene A)
- SCAMP5 (secretory carrier membrane protein 5)
- WDR37 (WD repeat domain 37)
- ZNF292 (zinc finger protein 292)
